negative regulation of axon extension
Canis lupus familiaris, Gene Ontology annotations

Any process that stops, prevents, or reduces the frequency, rate or extent of axon outgrowth.

Identifier: GO:0030517
Synonyms: down regulation of axon extension; down-regulation of axon extension; downregulation of axon extension
Parent terms: is a negative regulation of cell growth; is a regulation of axon extension; is a negative regulation of developmental growth; is a negative regulation of axonogenesis
Regulates: negatively regulates axon extension
Aspect: biological process
Evidence codes: IBA biological aspect of ancestor; IEA electronic annotation

Genes annotated directly (1):
- CDKL3 (cyclin dependent kinase like 3): involved in, IBA; IEA

Genes annotated directly: involved in, IEA (6):
DIP2B MAP2 MT-III PTPRS RTN4 SEMA3G
